protein-containing complex
Candida albicans SC5314, Gene Ontology annotations

A stable assembly of two or more macromolecules, i.e. proteins, nucleic acids, carbohydrates or lipids, in which at least one component is a protein and the constituent parts function together.

Identifier: GO:0032991
Synonyms: macromolecular complex; macromolecule complex; protein containing complex
Parent terms: is a cellular_component
Child terms with annotated genes: polarisome (4); HIR complex (3); condensin complex (3); origin recognition complex (5); gamma-tubulin complex (7); inner kinetochore (4); outer kinetochore (19); Prp19 complex (10); DNA replication factor C complex (4); transcription regulator complex (79); proteasome regulatory particle (19); eukaryotic translation initiation factor 2 complex (4); eukaryotic translation initiation factor 3 complex (9); nascent polypeptide-associated complex (1); microtubule associated complex (15); Arp2/3 protein complex (7); cohesin complex (5); F-actin capping protein complex (2); proteasome regulatory particle, base subcomplex (9); proteasome regulatory particle, lid subcomplex (10); prefoldin complex (5); myosin complex (6); methionyl glutamyl tRNA synthetase complex (2); translation release factor complex (2); proteasome core complex, beta-subunit complex (5); proteasome accessory complex (19); nucleocytoplasmic transport complex (1); septin complex (7); Ndc80 complex (4); Rad17 RFC-like complex (4); Mis6-Sim4 complex (2); spitzenkorper (6); mismatch repair complex (5); piccolo histone acetyltransferase complex (2); protein-DNA complex (35); DNA recombinase mediator complex (1); CAF-1 complex (2); monopolin complex (1); TSC1-TSC2 complex (2); exomer complex (3); Sid2-Mob1 complex (1); Nrd1 complex (1); Seh1-associated complex (8); eisosome filament (2); ESCRT complex (15); MCM complex (6); signaling receptor complex (1); RAVE complex (2); tubulin complex (2); Ski complex (2); GATOR2 complex (5); NVT complex (2); ER membrane insertion complex (3); FAR/SIP/STRIPAK complex (4); Shu complex (1); R2TP complex (3); membrane protein complex (261); mitochondrial protein-containing complex (100); respiratory chain complex (64); vesicle tethering complex (37)
Aspect: cellular component
Further genes annotated only to more specific terms: 1576
Evidence codes: IBA biological aspect of ancestor

Genes annotated directly (2):
- CAALFM_C202360CA (S-adenosylmethionine-dependent methyltransferase): part of, IBA
- HSP90 (Hsp90 family chaperone): part of, IBA
